# single-stranded telomeric DNA binding

Organism: Homo sapiens
Source: miEAA, miRPathDB GO Molecular function mature

microRNAs (6):
hsa-miR-1296-5p, hsa-miR-3173-5p, hsa-miR-4641, hsa-miR-615-3p, hsa-miR-6799-3p, hsa-miR-7158-3p
